Organism: Saccharomyces cerevisiae S288C
Source: Alliance of Genome Resources disease annotations
Evidence codes: IEA electronic annotation

Associated genes (1):
- YHP1 (Yhp1p): implicated via orthology, IEA based on PITX3 (Hsa)

Disease: cataract 11 multiple types
A cataract that has material basis in heterozygous mutation in the PITX3 gene on chromosome 10q24.
Identifier: DOID:0110249
Synonyms: CPP4; CTPP4; CTRCT11; posterior polar cataract 11; posterior polar cataract 11 with microphthalmia and neurodevelopmental abnormalities; posterior polar cataract 4
Parent terms: is a autosomal dominant disease; is a autosomal recessive disease; is a cataract
